# short-rib thoracic dysplasia 7 with or without polydactyly

Organism: Xenopus tropicalis
Source: Alliance of Genome Resources disease annotations
Evidence codes: IEA electronic annotation

An asphyxiating thoracic dystrophy that has material basis in homozygous or compound heterozygous mutation in the WDR35 gene on chromosome 2p21.1.

Associated genes (1):
- wdr35 (WD repeat domain 35): implicated via orthology, IEA based on WDR35 (Hsa), Wdr35 (Mmu)

Identifier: DOID:0110090
Synonyms: short rib-polydactyly syndrome 5; short rib-polydactyly syndrome type V; SRPS5; SRTD7
Parent terms: is a asphyxiating thoracic dystrophy; is a autosomal recessive disease; is a digenic disease
